Organism: Homo sapiens
Source: DSigDB
Evidence: text mining of abstracts

Genes named with it (5):
- ACE (angiotensin I converting enzyme): PMID 24391962, 23889096, 21933609, 21714597, 23777825, 21449848
- AGT (angiotensinogen): PMID 20559404, 21449848, 23771662, 23139134, 20445533, 22568394
- ALB (albumin): PMID 21714597, 22363885, 20822021, 23173257, 23548123, 22178174
- DIANPH: PMID 23560927, 20822021, 23548123, 24855017, 20844835
- SERPINB2 (serpin family B member 2): PMID 21812276, 22303720, 22303720, 22803438, 22803438

Compound: benazepril
